Organism: Homo sapiens
Source: singleCellBase
Tissue: Prostate

Markers, PMID 31317052 (1):
KRT18

Cell type: Intermed, Prostate
Papers: Single-cell RNA-Seq analysis identifies a putative epithelial stem cell population in Human primary prostate cells in monolayer and organoid culture conditions
